Organism: Xenopus laevis
Source: Alliance of Genome Resources disease annotations
Evidence codes: IEA electronic annotation

Associated genes (2):
- rd3.S (retinal degeneration 3, GUCY2D regulator S homeolog): implicated via orthology, IEA based on RD3 (Hsa)
- rd3.L (retinal degeneration 3, GUCY2D regulator L homeolog): implicated via orthology, IEA based on RD3 (Hsa)

Disease: Leber congenital amaurosis 12
A Leber congenital amaurosis that has material basis in mutation in the RD3 gene on chromosome 1q32.
Identifier: DOID:0110080
Synonyms: LCA12; RD3-RELATED CONDITION; Rod-cone dysplasia 2
Parent terms: is a autosomal recessive disease; is a Leber congenital amaurosis
